abnormal neuron specification
Mus musculus, Mouse Genome Informatics, Mammalian Phenotype annotations of single-gene genotypes

defects in the developmental patterning of neurons resulting in ectopic placement, decreased numbers or absence of mature neurons

Identifier: MP:0002948
Synonyms: abnormal neuronal specification
Parent terms: is a abnormal neuron morphology

Genes whose perturbation gives this phenotype (12):
- Cadps2 (Ca2+-dependent activator protein for secretion 2): Cadps2<tm1Tfr>/Cadps2<tm1Tfr> PMID:17344385
- Disp1 (dispatched RND transporter family member 1): Disp1<tm1Amc>/Disp1<tm1Amc> PMID:15269168
- Gli2 (GLI-Kruppel family member GLI2): Gli2<tm5(GLI3)Alj>/Gli2<tm5(GLI3)Alj> PMID:14723851; Gli2<tm5.1(GLI3)Alj>/Gli2<tm5.1(GLI3)Alj> PMID:14723851
- Gpsm2 (G-protein signalling modulator 2 (AGS3-like, C. elegans)): Gpsm2<tm1.2Fuma>/Gpsm2<tm1.2Fuma> PMID:18084280
- Ift56 (intraflagellar transport 56): Ift56<hop>/Ift56<hop> PMID:25340710
- Isl2 (insulin related protein 2 (islet 2)): Isl2<tm2Slp>/Isl2<tm2Slp> PMID:14766174
- Napa (N-ethylmaleimide sensitive fusion protein attachment protein alpha): Napa<hyh>/Napa<hyh> PMID:14758363
- Nkx2-2 (NK2 homeobox 2): Nkx2-2<tm1Jlr>/Nkx2-2<tm1Jlr> PMID:10217145
- Nkx6-1 (NK6 homeobox 1): Nkx6-1<tm1Jlr>/Nkx6-1<tm1Jlr> PMID:10970877
- Olig3 (oligodendrocyte transcription factor 3): Olig3<tm1Tre>/Olig3<tm1Tre> PMID:15769945; Olig3<tm1Tre>/Olig3<tm2(cre/ERT2)Cbm> PMID:19088088
- Tbc1d7 (TBC1 domain family, member 7): Tbc1d7<em1Hms>/Tbc1d7<em1Hms> PMID:35584673
- Tulp3 (TUB like protein 3): Tulp3<tm1Jng>/Tulp3<tm1Jng> PMID:11406614
